thin skin
Mus musculus, Mouse Genome Informatics, Mammalian Phenotype annotations of single-gene genotypes

reduced thickness of the outer protective layer of the body

Identifier: MP:0001199
Parent terms: is a abnormal skin condition

Genes whose perturbation gives this phenotype (38):
- Adamts2 (ADAM metallopeptidase with thrombospondin type 1 motif 2): Adamts2<tm1Prc>/Adamts2<tm1Prc> PMID:11284712
- Alx4 (aristaless-like homeobox 4): Alx4<M1Yzcm>/Alx4<M1Yzcm> PMID:23979902
- Arrdc3 (arrestin domain containing 3): Arrdc3<Gt(CSE513)Byg>/Arrdc3<Gt(CSE513)Byg> PMID:23236378
- B4galt1 (UDP-Gal:betaGlcNAc beta 1,4- galactosyltransferase, polypeptide 1): B4galt1<tm1Shur>/B4galt1<tm1Shur> PMID:9013935
- Dcn (decorin): Dcn<tm1Ioz>/Dcn<tm1Ioz> PMID:9024701
- Eda (ectodysplasin-A): Eda<Ta>/Eda<Ta> PMID:13103353; Eda<Ta>/Y PMID:13103353
- Edaradd (EDAR associated via death domain): Edaradd<cr>/Edaradd<cr> PMID:1166079
- Elovl4 (ELOVL fatty acid elongase 4): Elovl4<tm1Kzh>/Elovl4<tm1Kzh> PMID:17304340; Elovl4<tm2Kzh>/Elovl4<tm2Kzh> PMID:17304340
- Ercc1 (excision repair cross-complementing rodent repair deficiency, complementation group 1): Ercc1<tm2Jhjh>/Ercc1<tm2Jhjh> PMID:9197240
- Fgf10 (fibroblast growth factor 10): Fgf10<tm1Ska>/Fgf10<tm1Ska> PMID:11062007
- Fgf23 (fibroblast growth factor 23): Fgf23<tm1Blan>/Fgf23<tm1Blan> PMID:17123805
- Fgfr2 (fibroblast growth factor receptor 2): Fgfr2<tm1.1Dsn>/Fgfr2<tm1.1Dsn> PMID:10631169; Fgfr2<tm3Dsn>/Fgfr2<tm3Dsn> PMID:11180951
- Foxn1 (forkhead box N1): Foxn1<nu>/Foxn1<nu> PMID:5980117
- Gfra1 (glial cell line derived neurotrophic factor family receptor alpha 1): Gfra1<tm1Jmi>/Gfra1<+> PMID:10702420
- Gfra2 (glial cell line derived neurotrophic factor family receptor alpha 2): Gfra2<tm1Msa>/Gfra2<tm1Msa> PMID:10702420
- Gnrh1 (gonadotropin releasing hormone 1): Gnrh1<hpg>/Gnrh1<hpg> PMID:198666
- Hr (Hr, lysine demethylase and nuclear receptor corepressor): Hr<Hp>/Hr<Hp> PMID:19513791; Hr<N>/Hr<N> PMID:6863894; Hr<N>/Hr<+> PMID:6863894
- Itih5 (inter-alpha-trypsin inhibitor, heavy chain 5): Itih5<tm1Jmba>/Itih5<tm1Jmba> PMID:25809190
- Krt71 (keratin 71): Krt71<Ca-Rin>/? PMID:14573483
- Lef1 (lymphoid enhancer binding factor 1): Lef1<tm1Rug>/Lef1<tm1Rug> PMID:7958926
- Mir205 (microRNA 205): Mir205<tm1.2Mtm>/Mir205<tm1.2Mtm> PMID:24116130
- Morf4l1 (mortality factor 4 like 1): Morf4l1<tm1Kto>/Morf4l1<tm1Kto> PMID:15798182
- Mpv17 (MpV17 mitochondrial inner membrane protein): Mpv17/Mpv17 PMID:18818194
- Orai1 (ORAI calcium release-activated calcium modulator 1): Orai1<tm1Rao>/Orai1<tm1Rao> PMID:18591248
- P3h1 (prolyl 3-hydroxylase 1): P3h1<tm1Dgen>/P3h1<tm1Dgen> PMID:20363744; P3h1<tm1b(EUCOMM)Wtsi>/P3h1<tm1b(EUCOMM)Wtsi>
- Pdx1 (pancreatic and duodenal homeobox 1): Pdx1<tm1Cvw>/Pdx1<tm1Cvw> PMID:8631275; Pdx1<tm2Cvw>/Pdx1<tm2Cvw> PMID:8631275
- Pkp1 (plakophilin 1): Pkp1<tm2d(KOMP)Wtsi>/Pkp1<tm2d(KOMP)Wtsi> PMID:27033150
- Ppard (peroxisome proliferator activator receptor delta): Ppard<tm1Wwah>/Ppard<tm1Wwah> PMID:15713628
- Prdx1 (peroxiredoxin 1): Prdx1<tm1Yu>/Prdx1<tm1Yu> PMID:32736685
- Ptprz1 (protein tyrosine phosphatase receptor type Z, polypeptide 1): Ptprz1<em1(IMPC)Ccpcz>/Ptprz1<em1(IMPC)Ccpcz>
- Pycr2 (pyrroline-5-carboxylate reductase family, member 2): Pycr2<m1J>/Pycr2<m1J> PMID:33734376
- Rad23b (RAD23 homolog B, nucleotide excision repair protein): Rad23b<tm1Gvh>/Rad23b<tm1Gvh> PMID:11809813
- Scg5 (secretogranin V): Scg5<tm1Led>/Scg5<tm1Led> PMID:10089884
- Sfn (stratifin): Sfn<Er>/Sfn<Er> PMID:479550
- Slc9a1 (solute carrier family 9 (sodium/hydrogen exchanger), member 1): Slc9a1<tm1Smb>/Slc9a1<tm1Smb> PMID:10199808
- Spink1 (serine peptidase inhibitor, Kazal type 1): Spink1<tm1Kymm>/Spink1<tm1Kymm> PMID:16083722
- Stag1 (STAG1 cohesin complex component): Stag1<Gt(P099A04)Wrst>/Stag1<Gt(P099A04)Wrst> PMID:22415368
- Twist2 (twist basic helix-loop-helix transcription factor 2): Twist2<tm1(cre)Dor>/Twist2<tm1(cre)Dor> PMID:12553906; Twist2<tm1(cre)Dor>/Twist2<tm1(cre)Dor> PMID:20691403
